Organism: Mus musculus
Source: Alliance of Genome Resources disease annotations
Evidence codes: IEA electronic annotation

Associated genes (3):
- Enpp1 (ectonucleotide pyrophosphatase/phosphodiesterase 1): marker via orthology, IEA based on Enpp1 (Rno)
- Il6 (interleukin 6): marker via orthology, IEA based on IL6 (Hsa)
- Notch1 (notch 1): implicated via orthology, IEA based on NOTCH1 (Hsa)

Disease: aortic valve disease 1
A bicuspid aortic valve disease that has material basis in heterozygous mutation in the NOTCH1 gene on chromosome 9q34.
Identifier: DOID:0080333
Synonyms: AOVD1
Parent terms: is a autosomal dominant disease; is a bicuspid aortic valve disease; is a congenital heart disease; is a Calcification of Aortic Valve
